Organism: Mus musculus
Source: miEAA, miRWalk GO mature

microRNAs (11):
- mmu-miR-136-5p
- mmu-miR-140-5p
- mmu-miR-149-5p
- mmu-miR-150-5p
- mmu-miR-16-5p
- mmu-miR-20b-5p
- mmu-miR-223-3p
- mmu-miR-31-5p
- mmu-miR-324-3p
- mmu-miR-340-5p
- mmu-miR-93-5p

microRNA set: GO0031954 positive regulation of protein autophosphorylation
